COLEC10 (Homo sapiens): relations recorded in curated interaction databases

COLEC10 interacts with ACAD10 (BioGRID) [PMID 33961781]; ACADM (HPRD) [PMID 16236267]; ACO2 (HPRD) [PMID 16236267]; ACTG1 (HPRD) [PMID 16236267]; ALDOA (HPRD) [PMID 16236267]; ARHGDIA (HPRD) [PMID 16236267]; ARL8A (BioGRID) [PMID 26186194]; ATP5F1B (HPRD) [PMID 16236267]; CALR (HPRD) [PMID 16236267]; CAT (HPRD) [PMID 16236267]; CCT2 (HPRD) [PMID 16236267]; CCT5 (HPRD) [PMID 16236267]; CCT6A (HPRD) [PMID 16236267]; CCT7 (HPRD) [PMID 16236267]; CKAP4 (IntAct/BioGRID) [PMID 26186194, 28514442, 33961781]; CLIC1 (HPRD) [PMID 16236267]; COLEC11 (IntAct) [PMID 24174618]; COLGALT2 (IntAct/BioGRID) [PMID 26186194, 28514442, 33961781]; DCP2 (IntAct/BioGRID) [PMID 26186194, 28514442, 33961781]; DNAJA1 (HPRD) [PMID 16236267]; DNAJB11 (HPRD) [PMID 16236267]; DNAJB9 (IntAct/BioGRID) [PMID 26186194, 28514442, 33961781]; EIF3I (HPRD) [PMID 16236267]; ENO1 (HPRD) [PMID 16236267]; ENO2 (HPRD) [PMID 16236267].
COLEC10 interacts with FOS (HPRD) [PMID 16236267]; G6PD (HPRD) [PMID 16236267]; GAPDH (HPRD) [PMID 16236267]; GSTP1 (HPRD) [PMID 16236267]; HNRNPD (HPRD) [PMID 16236267]; HNRNPF (HPRD) [PMID 16236267]; HNRNPH1 (HPRD) [PMID 16236267]; HNRNPL (HPRD) [PMID 16236267]; HSPA1A (HPRD) [PMID 16236267]; HSPA1B (HPRD) [PMID 16236267]; HSPA5 (HPRD) [PMID 16236267]; HSPA8 (HPRD) [PMID 16236267]; HSPA9 (HPRD) [PMID 16236267]; HSPD1 (HPRD) [PMID 16236267]; IDH1 (HPRD) [PMID 16236267]; IDH3A (HPRD) [PMID 16236267]; IMPDH2 (HPRD) [PMID 16236267]; INHBE (IntAct/BioGRID) [PMID 26186194, 28514442, 33961781]; JUN (HPRD) [PMID 16236267]; KRAS (IntAct/BioGRID) [PMID 30194290]; LDHB (HPRD) [PMID 16236267]; LMNA (HPRD) [PMID 16236267]; LMNB1 (HPRD) [PMID 16236267]; MASP1 (IntAct) [PMID 24174618]; MASP2 (IntAct) [PMID 24174618].
COLEC10 interacts with MCU (BioGRID) [PMID 26186194]; MIA3 (BioGRID) [PMID 26186194]; NFKBIA (HPRD) [PMID 15247916]; NR3C1 (HPRD) [PMID 16236267]; NUCB2 (IntAct/BioGRID) [PMID 26186194, 28514442, 33961781]; P3H4 (IntAct/BioGRID) [PMID 26186194, 28514442]; PA2G4 (HPRD) [PMID 16236267]; PAFAH1B3 (HPRD) [PMID 16236267]; PDIA3 (HPRD) [PMID 16236267]; PDIA6 (HPRD) [PMID 16236267]; PGK1 (HPRD) [PMID 16236267]; PHB1 (HPRD) [PMID 16236267]; PHGDH (HPRD) [PMID 16236267]; PITHD1 (HPRD) [PMID 16236267]; PLOD2 (BioGRID) [PMID 33961781]; PLOD3 (BioGRID) [PMID 33961781]; PPA1 (HPRD) [PMID 16236267]; PRDX2 (HPRD) [PMID 16236267]; PRDX3 (HPRD) [PMID 16236267]; PRDX4 (HPRD) [PMID 16236267]; PRDX6 (HPRD) [PMID 16236267]; PRPS1 (HPRD) [PMID 16236267]; PSMC2 (HPRD) [PMID 16236267]; PTX3 (IntAct/BioGRID) [PMID 26186194, 28514442]; RACK1 (HPRD) [PMID 16236267].
COLEC10 interacts with RPSA (HPRD) [PMID 16236267]; SENP1 (BioGRID) [PMID 33961781]; SF3B4 (HPRD) [PMID 16236267]; SOD1 (BioGRID) [PMID 26344197]; SPIN1 (HPRD) [PMID 16236267]; SPINT2 (HPRD) [PMID 16236267]; STAT1 (HPRD) [PMID 16236267]; STAT3 (HPRD) [PMID 16236267]; STC2 (BioGRID) [PMID 26186194, 33961781]; STIP1 (HPRD) [PMID 16236267]; STOML2 (HPRD) [PMID 16236267]; STRAP (HPRD) [PMID 16236267]; TFAP2A (HPRD) [PMID 16236267]; TIMP3 (IntAct/BioGRID) [PMID 26186194, 28514442]; TMEM147 (HPRD) [PMID 16236267]; TOP2A (HPRD) [PMID 16236267]; TPM3 (HPRD) [PMID 16236267]; TUBA1C (HPRD) [PMID 16236267]; TXNL1 (HPRD) [PMID 16236267]; UBE2V1 (HPRD) [PMID 16236267]; VCP (HPRD) [PMID 16236267]; VDAC1 (HPRD) [PMID 16236267]; ZPR1 (HPRD) [PMID 16236267].
COLEC10 is in a complex with COLEC11 (IntAct) [PMID 14681455, 20956340, 24174618, 25912189, 26489954].